Disease: tuberous sclerosis 2
Species: Mus musculus
Database: Alliance of Genome Resources disease annotations
Description: A tuberous sclerosis that is characterized by hamartomas in multiple organ systems and has material basis in autosomal dominant inheritance of heterozygous mutation in the TSC2 gene, which encodes tuberin, on chromosome 16p13.
Identifier: DOID:0080325
Synonyms: TSC2
Parent terms: is a tuberous sclerosis
Evidence codes: IEA electronic annotation

Associated genes (2):
- Tsc2 (TSC complex subunit 2): implicated via orthology, IEA based on TSC2 (Hsa), gig (Dme), tsc2 (Dre)
- Ifng (interferon gamma): implicated via orthology, IEA based on IFNG (Hsa)
